Organism: Homo sapiens
Source: DisGeNET, curated associations
Class: Disease or Syndrome

Associated genes (8):
- CCDC88B (coiled-coil and HOOK domain protein 88B): score 0.41; CTD; 1 papers
- SLC11A1 (solute carrier family 11 member 1): score 0.39; CTD; 1 papers
- TLR2 (toll like receptor 2): score 0.38; CTD; 0 papers
- TLR1 (toll like receptor 1): score 0.37; CTD; 0 papers
- IL23R (interleukin 23 receptor): score 0.33; CTD; 1 papers
- RAB32 (RAB32, member RAS oncogene family): score 0.32; CTD; 1 papers
- LTA (lymphotoxin alpha): score 0.31; CTD; 1 papers
- BATF3 (basic leucine zipper ATF-like transcription factor 3): score 0.31; CTD; 1 papers

Disease: Leprosy
UMLS: C0023343
